Phenotype: polar body nucleus
Species: Drosophila melanogaster
Database: FlyBase phenotype annotations (phenotypic class, or the anatomical structure affected)
Description: Haploid nucleus formed by the two meiotic divisions following oocyte ovulation. There are 3 polar body nuclei, located in a single file roughly perpendicular to the dorsal surface and to the long axis of the embryo. The fourth, and most inner of the haploid nuclei, forms the female pronucleus. The polar body nuclei are surrounded by yolk-free cytoplasm.
Identifier: FBbt:00000051
Parent terms: is a pronucleus

Genes whose perturbation gives this phenotype (15):
- alphaTub67C (alpha-Tubulin at 67C): αTub67C<RE1.1> PMID:9490633; αTub67C<RE3.3> PMID:9490633; αTub67C<RE3.2> PMID:9490633; 6 more
- ball (ballchen): ball<Z3-0437> (maternal effect) PMID:16230526
- Cdk1 (Cyclin-dependent kinase 1): Cdk1<A171T> PMID:9585509
- dhd (deadhead): dhd<P8> (maternal effect) PMID:7516301; dhd<J5> (maternal effect) PMID:7516301
- Fs(2)Ket (Female sterile (2) Ketel): Fs(2)Ket<3> PMID:2503422; Fs(2)Ket<1> PMID:2503422; Fs(2)Ket<4> PMID:2503422
- gammaTub37C (gamma-Tubulin at 37C): γTub37C<12> PMID:9973601; γTub37C<1> PMID:9973601
- gnu (giant nuclei): gnu<305> (female, maternal effect) PMID:12465624
- HP6 (Heterochromatin protein 6): HP6<36-5> PMID:17600690
- Mps1 (Monopolar spindle 1): Mps1<PL00781> (germline clone) PMID:15556864
- mr (morula): mr<2> PMID:9342047
- plu (plutonium): plu<1> PMID:8313891
- png (pan gu): png<3318> PMID:9247640
- polo (polo): polo<1> PMID:10954431
- rod (rough deal): rod<Z3> (embryonic stage) PMID:25616898; rod<Z3> (embryonic stage 4, drug conditional) PMID:25616898
- trr (trithorax-related): trr<1> (germline clone) PMID:30037897
